Transcription factor: ERF8 (AT1G53170) (part 2 of 2)
Species: Arabidopsis thaliana
Database: AGRIS AtRegNet

DAP-seq targets, PMID 27203113, continued:
AT4G19390, AT4G19452, AT4G19570, AT4G19590, AT4G19820, AT4G19830, AT4G19900, AT4G19940, AT4G20040, AT4G20080, AT4G20290, AT4G20310, AT4G20390, AT4G20420, AT4G20700, AT4G20760, AT4G20820, AT4G20830, AT4G20840, AT4G20980, AT4G21065, AT4G21140, AT4G21437, AT4G21500, AT4G21660,
AT4G21700, AT4G21720, AT4G21820, AT4G21903, AT4G22020, AT4G22030, AT4G22066, AT4G22240, AT4G22250, AT4G22290, AT4G22360, AT4G22470, AT4G22490, AT4G22580, AT4G22720, AT4G22770, AT4G22830, AT4G23050, AT4G23330, AT4G23500, AT4G23530, AT4G23540, AT4G23740, AT4G23870, AT4G23930,
AT4G24050, AT4G24070, AT4G24110, AT4G24175, AT4G24204, AT4G24231, AT4G24320, AT4G24610, AT4G24760, AT4G24805, AT4G24840, AT4G24860, AT4G24970, AT4G24977, AT4G25070, AT4G25170, AT4G25320, AT4G25390, AT4G25585, AT4G25600, AT4G25730, AT4G25770, AT4G25830, AT4G25835, AT4G25870,
AT4G26005, AT4G26120, AT4G26170, AT4G26180, AT4G26310, AT4G26370, AT4G26480, AT4G26540, AT4G26542, AT4G26550, AT4G26555, AT4G26670, AT4G26830, AT4G26860, AT4G27020, AT4G27240, AT4G27250, AT4G27270, AT4G27350, AT4G27510, AT4G27585, AT4G27810, AT4G27870, AT4G28020, AT4G28080,
AT4G28100, AT4G28180, AT4G28240, AT4G28260, AT4G28290, AT4G28330, AT4G28350, AT4G28420, AT4G28430, AT4G28564, AT4G28690, AT4G28790, AT4G28800, AT4G28811, AT4G28890, AT4G28990, AT4G29000, AT4G29020, AT4G29030, AT4G29100, AT4G29103, AT4G29110, AT4G29240, AT4G29310, AT4G29570,
AT4G29580, AT4G29590, AT4G29610, AT4G29630, AT4G29640, AT4G29650, AT4G29700, AT4G29780, AT4G29850, AT4G29905, AT4G29930, AT4G30097, AT4G30150, AT4G30230, AT4G30250, AT4G30370, AT4G30390, AT4G30690, AT4G30780, AT4G31010, AT4G31020, AT4G31170, AT4G31180, AT4G31250, AT4G31430,
AT4G31460, AT4G31615, AT4G31620, AT4G31830, AT4G31890, AT4G32020, AT4G32030, AT4G32220, AT4G32290, AT4G32460, AT4G32510, AT4G32780, AT4G32785, AT4G32800, AT4G32915, AT4G32920, AT4G33040, AT4G33070, AT4G33160, AT4G33230, AT4G33380, AT4G33390, AT4G33440, AT4G33550, AT4G33905,
AT4G33940, AT4G33970, AT4G33985, AT4G34215, AT4G34265, AT4G34290, AT4G34310, AT4G34480, AT4G34630, AT4G34910, AT4G34950, AT4G35070, AT4G35130, AT4G35160, AT4G35240, AT4G35320, AT4G35380, AT4G35610, AT4G35655, AT4G35730, AT4G35750, AT4G35985, AT4G36010, AT4G36180, AT4G36195,
AT4G36210, AT4G36420, AT4G36520, AT4G36580, AT4G36660, AT4G36680, AT4G36750, AT4G36988, AT4G37130, AT4G37240, AT4G37250, AT4G37380, AT4G37432, AT4G37510, AT4G37520, AT4G37660, AT4G37690, AT4G37895, AT4G37900, AT4G38040, AT4G38090, AT4G38120, AT4G38200, AT4G38215, AT4G38250,
AT4G38340, AT4G38552, AT4G38640, AT4G38660, AT4G38670, AT4G38710, AT4G38760, AT4G38825, AT4G39050, AT4G39160, AT4G39170, AT4G39230, AT4G39240, AT4G39404, AT4G39550, AT4G39560, AT4G39590, AT4G39720, AT4G39790, AT4G39795, AT4G39952, AT4G39955, AT4G40070, AT4G40080, AT5G01170,
AT5G01175, AT5G01210, AT5G01215, AT5G01230, AT5G01280, AT5G01320, AT5G01380, AT5G01542, AT5G01670, AT5G01710, AT5G01712, AT5G01715, AT5G01780, AT5G01790, AT5G01880, AT5G01881, AT5G01890, AT5G01970, AT5G02050, AT5G02090, AT5G02140, AT5G02160, AT5G02180, AT5G02220, AT5G02430,
AT5G02530, AT5G02570, AT5G02590, AT5G02850, AT5G02870, AT5G02890, AT5G02970, AT5G03020, AT5G03030, AT5G03100, AT5G03110, AT5G03140, AT5G03285, AT5G03350, AT5G03380, AT5G03460, AT5G03560, AT5G03660, AT5G03930, AT5G04000, AT5G04010, AT5G04050, AT5G04160, AT5G04170, AT5G04235,
AT5G04310, AT5G04420, AT5G04480, AT5G04500, AT5G04610, AT5G04680, AT5G04690, AT5G04760, AT5G04800, AT5G04810, AT5G04880, AT5G04960, AT5G04970, AT5G05090, AT5G05230, AT5G05250, AT5G05330, AT5G05450, AT5G05520, AT5G05550, AT5G05750, AT5G05910, AT5G06050, AT5G06110, AT5G06180,
AT5G06210, AT5G06280, AT5G06380, AT5G06700, AT5G06805, AT5G07020, AT5G07090, AT5G07140, AT5G07230, AT5G07360, AT5G07490, AT5G07572, AT5G07590, AT5G07730, AT5G07740, AT5G07760, AT5G07960, AT5G08240, AT5G08300, AT5G08400, AT5G08500, AT5G08540, AT5G08580, AT5G08650, AT5G08720,
AT5G08770, AT5G08780, AT5G09390, AT5G09430, AT5G09540, AT5G09560, AT5G09620, AT5G09800, AT5G09850, AT5G09976, AT5G10040, AT5G10060, AT5G10120, AT5G10130, AT5G10340, AT5G10410, AT5G10625, AT5G10650, AT5G10700, AT5G10750, AT5G10760, AT5G10770, AT5G10900, AT5G10920, AT5G11000,
AT5G11230, AT5G11310, AT5G11350, AT5G11416, AT5G11550, AT5G11720, AT5G11770, AT5G11840, AT5G11990, AT5G12010, AT5G12100, AT5G12220, AT5G12260, AT5G12270, AT5G12340, AT5G12360, AT5G12470, AT5G12850, AT5G12930, AT5G13090, AT5G13100, AT5G13200, AT5G13250, AT5G13260, AT5G13340,
AT5G13720, AT5G13760, AT5G13830, AT5G13890, AT5G14011, AT5G14090, AT5G14105, AT5G14110, AT5G14230, AT5G14280, AT5G14370, AT5G14390, AT5G14440, AT5G14690, AT5G14720, AT5G14730, AT5G14790, AT5G14850, AT5G14900, AT5G14920, AT5G14970, AT5G15050, AT5G15060, AT5G15190, AT5G15220,
AT5G15400, AT5G15560, AT5G15870, AT5G16070, AT5G16200, AT5G16235, AT5G16250, AT5G16280, AT5G16300, AT5G16330, AT5G16340, AT5G16420, AT5G16460, AT5G16470, AT5G16730, AT5G16740, AT5G16810, AT5G16860, AT5G16930, AT5G17040, AT5G17070, AT5G17165, AT5G17262, AT5G17350, AT5G17540,
AT5G17560, AT5G17600, AT5G17630, AT5G17670, AT5G17780, AT5G17830, AT5G17980, AT5G18180, AT5G18200, AT5G18210, AT5G18340, AT5G18350, AT5G18550, AT5G18740, AT5G19025, AT5G19050, AT5G19090, AT5G19100, AT5G19110, AT5G19120, AT5G19170, AT5G19172, AT5G19290, AT5G19300, AT5G19340,
AT5G19370, AT5G19570, AT5G19580, AT5G19680, AT5G19740, AT5G19750, AT5G19800, AT5G19810, AT5G19840, AT5G19900, AT5G19930, AT5G19950, AT5G20000, AT5G20110, AT5G20120, AT5G20200, AT5G20290, AT5G20370, AT5G20670, AT5G20740, AT5G20790, AT5G20870, AT5G21020, AT5G21070, AT5G21100,
AT5G21110, AT5G21280, AT5G21960, AT5G21970, AT5G22120, AT5G22140, AT5G22150, AT5G22160, AT5G22180, AT5G22310, AT5G22340, AT5G22580, AT5G22620, AT5G22850, AT5G22870, AT5G23100, AT5G23110, AT5G23170, AT5G23250, AT5G23380, AT5G23575, AT5G23610, AT5G23680, AT5G23700, AT5G23850,
AT5G23870, AT5G23920, AT5G23930, AT5G23950, AT5G24000, AT5G24165, AT5G24230, AT5G24318, AT5G24430, AT5G24460, AT5G24490, AT5G24500, AT5G24570, AT5G24580, AT5G24690, AT5G24710, AT5G24790, AT5G24820, AT5G25010, AT5G25070, AT5G25265, AT5G25340, AT5G25425, AT5G25440, AT5G25490,
AT5G25550, AT5G25570, AT5G25590, AT5G25800, AT5G25940, AT5G26110, AT5G26180, AT5G26330, AT5G26622, AT5G26730, AT5G26840, AT5G26960, AT5G27160, AT5G27370, AT5G27400, AT5G27410, AT5G27510, AT5G27690, AT5G27860, AT5G27900, AT5G27970, AT5G27980, AT5G27990, AT5G28040, AT5G28237,
AT5G28300, AT5G28673, AT5G28750, AT5G28865, AT5G28897, AT5G29058, AT5G29070, AT5G30490, AT5G32440, AT5G32460, AT5G32470, AT5G32925, AT5G33175, AT5G33382, AT5G34829, AT5G35100, AT5G35170, AT5G35660, AT5G35760, AT5G35930, AT5G35935, AT5G35970, AT5G36210, AT5G36280, AT5G36960,
AT5G37445, AT5G37670, AT5G37710, AT5G38030, AT5G38197, AT5G38212, AT5G38300, AT5G38370, AT5G38460, AT5G38490, AT5G38550, AT5G38610, AT5G38640, AT5G38720, AT5G38830, AT5G38980, AT5G38990, AT5G39000, AT5G39020, AT5G39535, AT5G39560, AT5G39770, AT5G39785, AT5G40040, AT5G40140,
AT5G40150, AT5G40190, AT5G40460, AT5G40720, AT5G40800, AT5G40860, AT5G40970, AT5G41130, AT5G41190, AT5G41330, AT5G41380, AT5G41400, AT5G41612, AT5G41620, AT5G41750, AT5G41755, AT5G41760, AT5G41800, AT5G41940, AT5G41980, AT5G42110, AT5G42150, AT5G42250, AT5G42420, AT5G42440,
AT5G42560, AT5G43020, AT5G43190, AT5G43400, AT5G43420, AT5G43590, AT5G43670, AT5G43800, AT5G43870, AT5G43950, AT5G44060, AT5G44080, AT5G44170, AT5G44230, AT5G44260, AT5G44320, AT5G44350, AT5G44520, AT5G44540, AT5G44570, AT5G44760, AT5G45180, AT5G45200, AT5G45630, AT5G45640,
AT5G45700, AT5G45740, AT5G45880, AT5G46390, AT5G46595, AT5G46610, AT5G46730, AT5G46890, AT5G47030, AT5G47050, AT5G47090, AT5G47400, AT5G47550, AT5G47940, AT5G47950, AT5G48360, AT5G48430, AT5G48530, AT5G48560, AT5G48590, AT5G48710, AT5G48730, AT5G49015, AT5G49110, AT5G49120,
AT5G49138, AT5G49280, AT5G49350, AT5G49435, AT5G49470, AT5G49530, AT5G49555, AT5G49560, AT5G49700, AT5G49770, AT5G49840, AT5G49920, AT5G50000, AT5G50150, AT5G50220, AT5G50350, AT5G50360, AT5G50410, AT5G50450, AT5G50780, AT5G50860, AT5G51110, AT5G51150, AT5G51380, AT5G51440,
AT5G51490, AT5G51500, AT5G51540, AT5G51560, AT5G51590, AT5G51610, AT5G51770, AT5G51910, AT5G51920, AT5G51930, AT5G51950, AT5G52020, AT5G52030, AT5G52050, AT5G52070, AT5G52420, AT5G52430, AT5G52530, AT5G52660, AT5G52950, AT5G53030, AT5G53110, AT5G53270, AT5G53440, AT5G53570,
AT5G53800, AT5G53850, AT5G54100, AT5G54300, AT5G54400, AT5G54530, AT5G54540, AT5G54585, AT5G54661, AT5G54870, AT5G55040, AT5G55050, AT5G55060, AT5G55100, AT5G55135, AT5G55180, AT5G55210, AT5G55450, AT5G55460, AT5G55507, AT5G55560, AT5G55580, AT5G55600, AT5G55610, AT5G55680,
AT5G55893, AT5G56140, AT5G56260, AT5G56747, AT5G56880, AT5G56980, AT5G57010, AT5G57035, AT5G57130, AT5G57170, AT5G57200, AT5G57290, AT5G57391, AT5G57410, AT5G57480, AT5G57535, AT5G57710, AT5G57770, AT5G57890, AT5G58020, AT5G58160, AT5G58300, AT5G58400, AT5G58480, AT5G58490,
AT5G58520, AT5G58610, AT5G58680, AT5G58750, AT5G58790, AT5G58810, AT5G58900, AT5G58930, AT5G59000, AT5G59050, AT5G59070, AT5G59100, AT5G59130, AT5G59170, AT5G59190, AT5G59210, AT5G59650, AT5G59662, AT5G59760, AT5G59770, AT5G60030, AT5G60050, AT5G60060, AT5G60070, AT5G60460,
AT5G60590, AT5G60670, AT5G60680, AT5G60700, AT5G60710, AT5G60800, AT5G60840, AT5G61180, AT5G61412, AT5G61490, AT5G61550, AT5G61560, AT5G61610, AT5G61750, AT5G61865, AT5G61890, AT5G62065, AT5G62080, AT5G62210, AT5G62280, AT5G62290, AT5G62370, AT5G62460, AT5G62560, AT5G62580,
AT5G62650, AT5G62720, AT5G62730, AT5G62760, AT5G62770, AT5G62820, AT5G62865, AT5G62930, AT5G63080, AT5G63130, AT5G63350, AT5G63380, AT5G63500, AT5G63620, AT5G63690, AT5G63930, AT5G64090, AT5G64180, AT5G64230, AT5G64320, AT5G64420, AT5G64430, AT5G64640, AT5G64680, AT5G64690,
AT5G64710, AT5G64910, AT5G65040, AT5G65100, AT5G65180, AT5G65220, AT5G65300, AT5G65305, AT5G65340, AT5G65360, AT5G65370, AT5G65480, AT5G65490, AT5G65495, AT5G65520, AT5G65570, AT5G65620, AT5G65660, AT5G65860, AT5G65900, AT5G65920, AT5G65950, AT5G65990, AT5G66005, AT5G66070,
AT5G66090, AT5G66120, AT5G66240, AT5G66260, AT5G66270, AT5G66440, AT5G66558, AT5G66560, AT5G66580, AT5G66590, AT5G66650, AT5G66675, AT5G66740, AT5G66770, AT5G66810, AT5G66815, AT5G66840, AT5G66860, AT5G66940, AT5G67000, AT5G67010, AT5G67020, AT5G67170, AT5G67220, AT5G67290,
AT5G67350, AT5G67411, AT5G67430, AT5G67510, AT5MAT, ATAF1, ATB' ALPHA, ATBRXL2, AtCaN2, ATCHR12, ATCHX8, ATE1, ATECP31, ATG6, ATG8G, ATGSTF13, ATH9, ATHB13, ATL2, ATL4, ATL43, ATL5, ATL6, ATL63, ATL8,
ATL9, ATLP-1, ATMRK1, ATNTT2, ATPD, ATPMEPCRB, ATPMEPCRC, ATPMEPCRD, ATR1, ATRBP45C, ATRER1C1, ATRPAC42, ATS1, ATS2, ATS3, AtS40-3, ATSAC1B, AtSPO22, ATX2, ATXR2, AUF1, AUF2, AUG4, AUG7, AUX1,
AVA-P2, AVA-P4, AXS2, AZG1, AZG2, B73, BAG1, BAG3, BAG4, BAP1, BAP2, BAT1, BBX12, BBX13, BBX14, BBX15, BBX16, BBX18, BBX19, BBX21, BBX26, BBX28, BBX30, BBX32, BCA4,
BCAT3, BEH1, BEH3, BEL1, BEL10, BEN1, BES1, BETA-OHASE 1, BG3, BGAL10, BGAL16, BGAL8, BGLU46, BGLU47, bHLH093, BIA1, BIL4, BIM1, BIO1, BLH2, BLH4, BLOS1, BMY2, BOA, BON1,
BON2, BOP1, BOP2, BPC5, BPEp, BPG2, BRCA2(IV), BRG1, BRG2, BRH1, BRI1, BRXL4, BSK1, BSK10, BSK11, BSK3, BSK6, BSK9, BSL1, BSL2, BSL3, BT1, BTS, BUB3.1, BUD2,
BXL1, BXL2, BXL3, BZIP25, bZIP44, bZIP52, BZIP60, BZIP61, BZO2H1, BZO2H3, BZR1, C/VIF2, C4H, CAF1a, CAF1b, CAK1AT, CAK4, CalS7, CAM3, CAMBP25, Cand7, CAO, CAP1, CASP2, CAT5,
CAT6, CAT7, CAT9, CAX11, CAX2, CAX4, CBF1, CBF2, CBF4, CBL10, CBSX4, CCB3, CCC1, CCD7, CCD8, CCR1, CCR3, CCS, CDC48C, CDEF1, CDKC2, CDPK6, CDPK9, CEJ1, CEN2,
CER7, CESA4, CFIM-25, CHAL, CHB3, CHC1, ChiC, CHLM, CHR11, CHR24, CHR42, CHX16, CHX20, CHX25, CIA2, CID11, CID12, CIL, CINV1, CIP8, CIPK16, CIPK18, CIPK22, CIPK25, CIPK26,
CIPK4, CIPK5, CIPK7, CIPK9, CKB1, ckl12, CKS, CKX2, CKX3, CKX4, CKX7, CLC-E, CLC-F, CLC2, CLE14, CLE17, CLE40, CLE8, CLH1, CLPB3, CLPS3, CLS, CLT1, CLT2, CLT3,
CML37, CML41, CML42, CMPG1, CMPG2, CNGC16, CNGC18, COAD, COBL5, COBL7, COBL8, COG0212, COL3, COL4, COL5, COPT2, COPT3, COPT5, COS1, COV1, COX10, COX17, CP1, CP33, CPD,
cpHsc70-1, cpHsc70-2, CPK13, CPK16, CPK23, CPK28, CPK30, CPK9, CPN20, Cpn60alpha2, CPNIFS, cPT4, CR88, CRD1, CRF1, CRF12, CRF2, CRF3, CRF4, CRF5, CRF6, CRF7, CRF8, CRF9, CRK10,
CRK19, CRK3, CRK38, CRR42, CRT1a, CRU2, CRY1, CRY3, CSDP1, CSLC12, CSLD1, CSLD4, CSLD6, CSLE1, CSN6A, CSN6B, CSP3, CSP41A, CSR1, CST, CTF18, CTL2, CTR1, CUC1, CUC2,
CUL4, CW9, CWINV5, CXE12, CXE13, CXE17, CXE18, CXE20, CXE5, CXIP1, CXIP2, CYCA3;2, CYCB1;3, CYCD2;1, CYCD5;1, CYP38, CYP51G1, CYP706A3, CYP706A7, CYP709B2, CYP71B21, CYP71B36, CYP71B6, CYP76G1, CYP77A4,
CYP77A6, CYP77A9, CYP77B1, CYP78A5, CYP78A6, CYP78A7, CYP78A9, CYP79F2, CYP81D1, CYP81D3, CYP81D4, CYP81D5, CYP81F2, CYP81F3, CYP81F4, CYP81G1, CYP81H1, CYP83B1, CYP84A4, CYP86A2, CYP86A4, CYP86A8, CYP86B1, CYP89A2, CYP89A3,
CYP89A7, CYP89A9, CYP91A2, CYP94B1, CYP94B2, CYP94B3, CYP94D1, CYP94D2, DAA1, DAD1, DAU2, DBP1, DBR1, DCI1, DCL1, DDF1, ddf2, DEAR2, DEAR3, DECOY, DEG1, DEG10, DEG15, DEG3, DEG4,
DEG9, delta-ADR, DELTA-OAT, DELTA-TIP, DER2.1, DET2, DFO, DG1, DHAR3, DHDPS1, DHDPS2, DHNAT2, DHS1, DI21, DIC2, DIC3, DIM1A, DIN10, DIN4, DIN9, DJ1F, DOF2.4, DOF4.7, DOG1, DOT1,
DPA4, DPBF2, DREB1A, DRM2, DRNL, DRS1, DRT100, DRT102, DTX35, DUF7, DUR3, E12A11, E13L3, E2F3, EBF2, EBP, EBS5, EC1.5, ECA2, ECHIA, ECI1, ECP63, ECT3, EDA10, EDA11,
EDA18, EDA24, EDA8, EDA9, EDD1, EDE1, EDF3, EDL3, EDR2, EDS16, EFE, EGY3, EID1, EIF2, EIF4B1, EIF4B2, EIF4G, eIFiso4G2, EIL3, ELC, ELC-Like, ELF4-L1, ELF7, ELO3, ELP2,
EMB1135, EMB1303, EMB1467, emb1473, EMB1793, emb1796, EMB1865, EMB1873, EMB2219, EMB2369, EMB2421, EMB2654, EMB2730, emb2731, emb2734, EMB2752, EMB2766, EMB2795, EMB2820, EMB3003, EMB3114, EMB3123, EMB3131, EMB3135, EMB3136,
EMB3143, EMB3147, EMB93, ENODL14, ENODL16, ENODL17, ENODL19, ENODL2, ENODL4, ENODL7, ENODL9, EPF2, ER-ANT1, ERCC1, ERD5, ERF-1, ERF1, ERF10, ERF104, ERF11, ERF12, ERF13, ERF2, ERF3, ERF38,
ERF4, ERF5, ERF53, ERF6, ERF7, ERF71, ERF8, ERF9, ERL2, ERS2, ESE2, ESK1, ESR1, ETFBETA, EXL2, EXL3, EXL4, EXL5, EXLA2, EXO70B2, EXO70C1, EXO70D1, EXO70D3, EXO70H4, EXO70H6,
EXO84B, EXP3, EXPA12, EXPA13, EXPA14, EXPA15, EXPA16, EXPA20, EXPA4, EXPA5, EXPA9, EXPB1, F8H, FAB1, FAC1, FAD2, FAD3, FAP1, FBA4, FBA7, FBH2, FBH3, FBH4, FBL17, FBS4,
FCA, FD1, FER1, FER3, FH4, FH6, FH8, FHL, FHY1, FIP1, FIP2, FKD1, FLA1, FLA10, FLA11, FLA13, FLA15, FLA17, FLA18, FLA2, FLA8, FLU, FMO GS-OX4, FMO GS-OX5, FOLK,
FOLT1, FP3, FPF1, FRB1, FRI, FRL2, FRO3, FRUCT5, FTRA1, ftsh10, FTSH6, FU, FUM1, FUS9, FZL, FZR3, G1, G3Pp4, G4, GA2OX2, GA2OX8, GA3OX2, GA3OX4, GAE1, GAE2,
GAE3, GAE5, GAE6, GAF1, GAI, GALS1, GALS2, GAMMA-H2AX, GAMMA-TIP, GAMT1, GAMT2, GAPCP-2, GATA1, GATA12, GATA16, GATA19, GATA2, GATA4, GATA5, GATA6, GATA7, GATA9, GATL2, GATL3, GATL5,
GATL6, GATL7, GAUT3, GCH, GCL1, GCR1, GDPD4, GDPD5, GDU1, GDU3, GDU4, GEA6, GEK1, GEM, GGPS2, GGPS4, GGPS6, GH3.1, GH9A1, GH9B1, GH9B13, GH9B18, GH9B5, GH9B6, GH9B7,
GH9B8, GH9C2, GH9C3, GID1A, GIK, GIL1, GIP1, GIS2, GL22, GL3, GLC, GlcNAc1pUT1, GLDH, GLDP1, GLDP2, GLK2, GLP10, GLR3.6, GLT1, GLY1, GMII, GolS1, GolS10, GP ALPHA 1, GPAT5,
GPAT6, GPP1, GPT, GPT1, GR, GRF1, GRF2, GRF6, GRP19, GRP2, GRP23, GRP2B, GRP5, GRP7, GRX480, GS1, GSK1, GSL05, GSL1, GSO2, GSTT2, GSTU12, GSTU13, GSTU14, GT18,
GT2, GTE2, GTE7, GTE8, GTF2H2, GTL1, GTR2, GUN4, GUS3, GYRA, GYRB3, HA2, HAE, HAG1, HAI1, HAI2, HAL3A, HAM1, HAM2, HAM3, HAT22, HAT3.1, HAT9, HB-1, HB-3,
HB-7, HB16, HB22, HB23, HB24, HB25, HB26, HB27, HB28, HB30, HB33, HB34, HB4, HB5, HB6, HBP5, HCEF1, HCF243, HCF244, HD1, HDA15, HDA6, HDA7, HDG1, HDG9,
HDR, HEB1, HEC1, HEC2, HEC3, HEN2, HGPT, HHP3, HINT 2, HIT1, HIT3, HKL1, HKL3, HLS1, HMA5, HMGA, HMGB4, HMGB5, HMT-1, HOG1, HON4, HON5, Hop1, Hop2, HOS3-1,
HP6, HPL1, HRD, HRS1, HSA32, HSD3, HSD5, HSF1, HSF3, HSF4, HSFA1E, HSFB4, HSI2, HSK, HSL2, HTA2, HTB2, HTB9, HTH, HUA1, HVA22E, HVA22J, HVA22K, HWI1, HXK2,
HXK3, HYR1, IAA13, IAA19, IAA32, IAA7, IAGLU, IAMT1, IAR4, IBH1, IBR10, ICK1, ICK3, ICK5, ICK6, ICL, ICME-LIKE1, ICR1, ICS2, ICU2, IDD1, IDD11, IDD12, ILP1, IM,
IMD1, IMD2, IMD3, IMK2, IMPL2, IMS1, IND, INDH, INT2, IPMI1, IPP1, IPT1, IPT3, IPT5, IPT6, IPT8, IPT9, IQD12, IQD13, IQD14, iqd17, IQD18, IQD19, iqd21, IQD22,
IQD23, IQD24, IQD25, IQD26, IQD27, Iqd4, IQD5, iqd8, IRE, IRE1A, IRT2, IRX15-L, ITN1, J11, J20, JAZ12, JAZ3, JLO, JMJD5, JP630, KAK, KAN3, KAT3, KCO2, KCO5,
KCO6, KCR2, KCS1, KCS2, KCS5, KDTA, KEA1, KEA2, KEG, KINESIN-13A, KLCR1, KNAT3, KNAT4, KNAT5, KNAT6, KNAT7, KOR2, KRP2, KRP6, KT5, KUF1, KUP11, LAC1, LAC10, LAC16,
LAC5, LACS1, LACS3, LACS6, LARP1a, LARP1b, LARP1c, LARP6a, LARP6c, LAS, LAX1, LBD11, LBD13, LBD18, LBD20, LBD33, LBD37, LBD38, LBD4, LCBK1, LCBK2, LCR17, LCR43, LCR66, LCV3,
LDL1, LEA3, LEC2, LECRKA4.1, LEJ2, LEW3, LFR, LFY, LGO, LGT9, LHCA1, LHCB4.1, LHCB4.3, LHT1, LHT7, LIG1, LIL3:1, LIL3:2, LINC4, LNO1, LOB, LOG2, LOH1, LOL1, LOL2,
LON1, LOX3, LOX4, LOX5, LPA1, LPA2, LPA3, LPD1, LPPbeta, LPR1, LRL1, LRP1, LRR XI-23, LRX2, LRX3, LSF1, LSH1, LSH2, LSH7, LSP1, LSU1, LSU2, LSU3, LTA2, LTI65,
LTI78, LTPG2, LUG, LUL1, LUL3, LUL4, LYK5, LZF1, MAA3, MAB1, MAD1, MAKR3, MAM1, MAMI, MAN1, MAP18, MAP1D, MAP65-8, MAP70-1, MAP70-2, MAP70-5, MAPKKK15, MAPKKK16, MAPKKK17, MAPKKK18,
MAPKKK19, MAPKKK20, MBD7, MBD8, MBD9, MBF1A, MBF1B, MBF1C, MC1, MC2, MC4, MC9, MCM4, MCM5, MCM9, MDAR6, MEB2, MED22B, MED9, MEE12, MEE23, MEE32, MEE44, MEE59, MEE62,
MEE9, MEI1, MENG, MES15, MES16, MES5, MGL, MGP3, MGT4, MGT5, MGT6, MIF1, MIF2, MIF3, Mik, MIOX2, MIR156f, MIR161, MIR169i, MIR777, MIR868, MIRO2, MIZ1, MKK4, MKK5,
MKK7, MKK9, MKS1, MLH1, MLO10, MLO12, MLO13, MORF6, MOS6, MOT2, MPK6, MPPBETA, MRD1, MRH2, MRL1, MRL7, MRN1, MRPL11, MS5, MSH6, MSH7, MSI2, MSL4, MSL5, MSL6,
MSS1, MTA, mtLPD1, mtLPD2, MTM2, MTO1, MTO2, MTP11, MTR4, MUG3, MUR3, MURE, MVD1, MYB0, MYB108, MYB109, MYB119, MYB12, MYB120, MYB25, MYB34, MYB4, MYB64, MYB70, MYB73,
MYB77, MYBC1, MYBL2, MYBR1, MYC2, MYC3, MYC4, NAC052, NAC070, NAC073, NAC075, NAC077, NAC089, NAC095, NAC102, NADP-ME4, NAGK, NAGS1, NAGS2, NAM, NANA, NAP7, NAT12, NAT7, NATA1,
NBP35, NCED2, NCED3, NCED4, NCED5, NCED6, NCED9, NDL1, NDL2, NDL3, NDP1, NDPK2, NDT1, NEF1, NEK3, NERD, NET3A, NF-YA10, NF-YB11, NF-YB5, NF-YC1, NF-YC13, NF-YC4, NF-YC5, NF-YC6,
NF-YC7, NFD6, NFU2, NGA4, NHD1, NHL2, NHL25, NHL3, NHL8, NHX5, NHX6, NIA1, NIA2, NIC2, NIG, NIMIN-2, NIMIN1, NIP6;1, NIP7;1, NIR1, NIT4, NOA1, NOF1, NOL, NOXY2,
NP1, NP3, NPH3, NPR1, NPSN13, NPX1, NRAMP3, NRPA1, NRPA2, NRPB1, NRPB7, NRPD2A, NRPD2B, NRT1.1, NRT1.6, NRT1:2, NRT2.4, NRT2.5, NRT2.6, NRT2.7, NS1, NSL1, NST-K1, NST1, NTRA,
NTRB, NTRC, NTT, NUC, NUDT16, NUDT21, NUDT22, NUDX1, NUDX23, NUDX25, NUDX26, NUP1, NVL, OASB, OBE1, OBP4, OCT3, OCT4, OFP1, OFP11, OFP12, OFP13, OFP15, OFP16, OFP6,
OFP7, OHP, OHP2, OLEO3, OMR1, OPCL1, OPS, OPT6, ORA47, ORA59, ORC6, ORP1A, ORP1C, ORP3B, OSM34, OTC, OTP43, OTS2, OVA6, OWL1, OZF1, OZF2, P5CR, P5CS1, P5CS2,
PA200, PAA1, PAA2, PAB3, PAB4, PAB5, PAB7, PAB8, PAC, PAD1, PAD2, PAD4, PAKRP1, PAL1, PAL2, PAL4, PAM68, PANC, PAO3, PAP1, PAP15, PAP2, PAP22, PAP23, PAP29,
PAP9, PARC6, PARVUS, PATL1, PATL2, PBB2, PBD2, PBRP, PC1, PCFS4, PCK1, PCK2, PCL1, PCNA1, PCS1, PCS2, PD1, PDC2, PDC3, PDCB4, PDCB5, PDE247, PDE320, PDE331, PDE334,
PDIL1-3, PDIL1-4, PDIL1-6, PDLP1, PDLP4, PDLP7, PDLP8, PDS1, PDX1.1, PDX1.2, PDX2, PE11, pEARLI4, PEI1, PEL1, PEL3, PEP, PER64, PERK1, PERK11, PERK12, PERK13, PERK14, PERK3, PERK5,
PERK8, PERK9, PES2, PETE1, PEX11C, PEX5, PEX6, PEX7, PFA-DSP5, PFC1, PFD3, PFD5, PFI, PFK2, PFK5, PFN2, PFS2, PG1, PG2, PGDH, PGL34, PGM, PGP1, PGSIP6, PGSIP8,
PHB3, PHB4, PHI-1, PHOS32, PHOS34, PHOT1, Phox4, PHR1, PHR2, PHS1, PHT1;4, PHT1;5, PHT1;6, PHT1;7, PHT3;1, PHT3;2, PHT3;3, PHT4;2, PHT4;3, PHYD, PI-4KBETA2, PID, PID2, PIF3, PIF4,
PIL5, PIN3, PIN4, PIN6, PIP1;5, PIP1C, PIP2;4, PIP2A, PIP2E, PIP3, PIPK10, PIRL2, PIRL9, PK1, PK3, PLA-I{beta]2, PLA-I{gamma}1, PLA2A, PLAT1, PLC8, PLDP2, PLL1, PLL3, PLL5, PLP6,
PLP8, PLP9, PLSP1, PMAT1, PMAT2, PMD1, PMD2, PME1, PME2, PME3, PME38, PME5, PMH1, PMI1, PMSR1, PMSR2, PMSR3, PMSR4, PMT5, PNC1, PnsB1, PnsL2, POLD4, POR C, PP2-A15,
PP2-B1, PP2-B11, PP2A-2, PP2C5, PP2CG1, PPa6, PPCK1, PPCK2, PPD1, PPD6, PPDK, PPOX, PPR336, PR5, PRA1.B1, PRA1.B3, PRA1.B6, PRA1.E, PRA1.G2, PRA1.H, PRA7, PREP1, PREP2, PRF1, PRF3,
PRF5, PRK, PRK6, PRL1, PRMT10, PRMT11, PRMT3, PRMT6, PRP4, PRP40B, PRR1, PRS3, PRX52, PRXIIF, PS1, PSAD-1, PSAD-2, PSAE-2, PSAF, PSAH-1, PSAH2, PSAL, PSAT1, PSB27, PSB28,
PSBO2, PSBP-1, PSBP-2, PSBR, PSBTN, PSBW, PSBY, PSD1, PSD3, PTAC13, PTAC17, PTAC3, PTAC9, PTB1, PTP1, PTR1, PTR5, PUB13, PUB17, PUB19, PUB25, PUB29, PUB39, PUB49, PUB9,
PUM13, PUM20, PUMP1, PUP1, PUP15, PUP4, PUR2, PUX5, PXY, PYD1, PYD4, PYL1, PYL12, PYL13, PYL2, PYL4, PYL5, PYL7, PYRB, PyrD, QC, QKY, QRT3, QWRF2, QWRF6,
QWRF9, RAB28, RABA1g, RABA3, RABA4B, RABA5d, RAD23A, RAD23B, RAD23C, RAD5, RAD52-2, RALF23, RALFL22, RALFL25, RALFL33, RAP2.1, RAP2.10, RAP2.4, RAP2.6, Rap2.6L, RAP2.9, RAPTOR1, RAPTOR2, RAS1, RAT5,
RAV1, RAV2, RBE, RBL1, RBL10, RBL12, RBL14, RBOH F, RBOHA, RBOHD, RBP45A, RBP45B, RBP47B, RBP47C, RBP47C', RBR1, RCD1, RCF3, RD2, RD26, RDM1, RDUF2, RECA1, RECQL2, REF6,
REM22, REN1, RER1, RER1B, RFC3, RGA1, RGL2, RGL3, RH39, RH8, RHA2A, RHA3A, RHA3B, RHF2A, RHL2, RHS17, RIC10, RIC7, RID3, RIE1, RIN1, RING1, RIP1, RK3, RKL1,
RLK1, RLK4, RLK902, RLP23, RLP45, RLP51, RLP57, RMR1, ROD1, ROF1, ROH1, ROP9, ROPGEF1, ROPGEF12, ROPGEF2, ROS3, ROXY1, RP1, RP2, RPA1A, RPA2, RPA32B, RPI2, RPL, RPL12-A,
RPL12-C, RPL15, RPL3B, RPL4, RPS10, RPS17, RPS2, RPSAb, RPT2, RPT2a, RPT4A, RPT6A, RRP41, RS2Z32, RS31a, RSH2, RSR4, RSW10, RSW3, RSZ22, RTFL8, RUG3, RUP2, RUS1, SAC3C,
SADHU1-3, SADHU10-1, SADHU7-1, SAG12, SAG21, SAHH2, SAMBA, SAP, SAP5, SAR1, SAUR21, SAUR36, SBTI1.1, SC35, SCA3, SCL8, SCO1, SCO2, SCO3, SCPL34, scpl40, scpl48, SCR, SCRL11, SD2-5,
SDG16, SDH2-1, SDH2-2, SDH2-3, SDH4, SDN2, SDP1-LIKE, SDP6, SDR3, SDR5, SEC15B, SEC5A, SECE1, SEF, SERAT1;1, SERAT2;1, SETH6, SFC, SFR6, SGR5, SGR9, SHA, SHI, SHN1, SHOT1,
SHR, SHS1, SHT, SHV2, SHW1, SIEL, SIM, SIP1, SIP1A, SIP2, SIP3, SIP4, SIR, SIRANBP, SIRB, SK13, SK14, SK20, SK21, SKIP2, SKIP6, SKOR, SKS1, SKS2, sks5,
SKS6, SLD1, SLD2, SLD5, SLOMO, SLP2, SMB, SMT2, SMT3, SNF7.1, SNL4, SNRK2-8, SNRK2.9, SNX2b, SOB3, SOM, SOS5, SP1L4, SPDS1, SPL, SPL2, SPL8, SPP, SPPL3, SPPL5,
SPT, SPX3, SPX4, SPY, SQE2, SQE3, SR1, SRC2, SRG3, SRO1, SRO2, SRP3, SRS, SRS6, SRS7, SS1, SS3, STE1, STI, STIPL1, STL2P, STN8, STP1, STP12, STT3A,
STY1, STY2, STY46, STY8, SUC1, SUC2, SUC5, SULTR1;2, SULTR1;3, SULTR3;1, SULTR3;2, SUN1, SUS2, SUVH2, SUVR2, SUVR4, SVR3, SWA1, SWEET7, SWI1, SWI3B, SWI3C, SYN1, SYNC1, SYNC3,
SYP122, SYP21, SYP43, TAA1, TAAC, TAF15b, TAF4B, TAG1, TAP38, TAP46, TAPX, TAS1C, TAT3, TBL11, TBL27, TBL32, TBL41, TBL45, TBL5, TCP11, TCP14, TCP15, TCP2, TCP3, TCP4,
TCP8, TCP9, TDT, TED4, TEL2, TEM1, TET12, TET15, TFL2, TH1, TH8, THA2, THE1, THY-1, TIC, Tic20-II, TIC21, Tic22-IV, TIC55-II, TIF3B1, TIF3H1, TIM, TIM17-1, TIM23-1, TIM44-1,
TIM50, TINY2, TIP2, TIP2;2, TIR1, TK1b, TLP-3, TLP11, TLP2, TLP9, TMAC2, TMM, TMN1, tny, TOC159, TOC64-III, TOM22-V, TOM3, TOM40, TOPII, TPK2, TPLATE, TPPB, TPR12, TPR15,
TPR4, TPS03, TPS11, TRM10, TRM11, TRM20, TRM21, TRM25, TRM27, TRM4, TRM8, TRN1, TRO, TRS120, TRX z, TRX-M4, TRXF2, TSK, TSPO, TT4, TT5, TT7, TT8, TTA1, TTG1,
TTL2, TTL4, TTN1, TUF, U11/U12-31K, UBA1A, UBA2A, UBC19, UBC32, UBC37, UBP17, UBP18, UBP2, UBP23, UBP25, UCC2, UCC3, UCN, UCNL, UCP5, UDG4, UGE2, UGT71C5, UGT72E1, UGT72E2,
UGT72E3, UGT78D1, UGT78D3, UGT84B2, UGT85A7, UGT87A2, UGT88A1, UGT89B1, UMAMIT10, UMAMIT11, UMAMIT2, UMAMIT43-psi, UMAMIT45, UMAMIT7, UNE1, UNE10, UNE17, UNE18, UNE9, UP6, UPL5, UPM1, UTR1, UXS1, VAMP714,
VAR3, VAT1, VEP1, VFB1, VFB3, VGDH1, VIK, VIM5, VPS35C, VTC4, WAG1, WAG2, WAKL2, WAKL4, WAT1, WAVH1, WAVH2, WDR5a, WHY3, WIN1, WIP3, WOX1, WOX12, WOX14, WOX8,
WPP2, WRI1, WRI4, WRKY14, WRKY15, WRKY2, WRKY23, WRKY24, WRKY26, WRKY27, WRKY28, WRKY35, WRKY38, WRKY51, WRKY53, WRKY55, WRKY57, WRKY58, WRKY6, WRKY65, WRKY68, WRKY69, WRKY7, WRKY70, XBAT33,
XCT, XGD1, XIF, XK-2, XLG2, XRCC3, XRN2, XTH12, XTH29, XW6, XXT3, Y14, YLS5, YLS8, YSL6, YUC1, YUC3, YUC6, YUC9, Z-ISO, ZCF125, ZEU1, ZF1, ZF2, ZF3,
ZFHD1, ZFP10, ZFP2, ZFP5, ZFP6, ZFP8, ZIP11, ZIP3, ZIP5, ZIP6, ZWI
